Organism: Mus musculus
Source: Gene Ontology annotations
Aspect: biological process
Evidence codes: IMP mutant phenotype

Genes annotated directly (1):
- Etnppl (ethanolamine phosphate phospholyase): acts upstream of or within, IMP PMID:34048714

GO term: ceramide phosphoethanolamine catabolic process
The chemical reactions and pathways resulting in the breakdown of ceramide phosphoethanolamine.
Identifier: GO:1905372
Synonyms: ceramide phosphoethanolamine breakdown; ceramide phosphoethanolamine catabolism; ceramide phosphoethanolamine degradation
Parent terms: is a phospholipid catabolic process; is a sphingolipid catabolic process
